Organism: Bos taurus
Source: Gene Ontology annotations
Aspect: molecular function
Evidence codes: IBA biological aspect of ancestor; IEA electronic annotation

Genes annotated directly (1):
- AMDHD1 (amidohydrolase domain containing 1): enables, IEA; IBA

GO term: imidazolonepropionase activity
Catalysis of the reaction: (S)-3-(4-oxo-4,5-dihydro-1H-imidazol-5-yl)propanoic acid + H2O = N-formimidoyl-L-glutamate + H+.
Identifier: GO:0050480
Parent terms: is a hydrolase activity, acting on carbon-nitrogen (but not peptide) bonds, in cyclic amides
